pha-4 (Defective pharyngeal development protein 4) (part 2 of 5)
Caenorhabditis elegans, TF2DNA, genes with a predicted binding site upstream

Predicted targets, continued:
nlg-1, btb-8, H06A10.1, F38E1.10, fbxb-1, ZK686.2, W02H5.11, srx-33, ZK813.7, glct-2, F15E6.5, Y5F2A.3, srz-91, tag-294, dbd-20, npp-14, F36H5.14, kin-15, C54E4.1, lact-8, srab-21, srh-11, gst-3, F14H3.4, mafr-1,
clec-116, B0041.8, C06G3.4, enee-1, feh-1, cyp-33C11, F23D12.11, F49E11.7, fbxa-183, nhr-62, C03B1.4, glb-1, tag-344, H12I13.3, snpc-1.2, T12B3.2, syp-2, rars-1, chpf-1, Y39A3CL.3, taf-7.2, C49G7.6, ugt-41, gtnt-4, spe-48,
cyp-34A8, snpc-3.1, Y69H2.10, ZK1067.4, Y102A11A.2, gtnt-35, gst-43, Y73B6BL.45, F45D3.2, srg-22, glb-12, F44F4.9, T05H4.3, C09H5.7, srj-27, sue-1, W10G11.19, dmsr-4, nhr-263, tbc-3, F35H12.1, cest-35.1, npr-18, slc-28.1, R13H4.6,
C09D4.9, C14C6.2, F12E12.3, nhr-5, K11D2.4, such-1, F25D1.5, srw-140, zipt-1, Y71A12C.2, fipr-15, ZC404.1, psd-1, mrpl-19, srd-30, F53E10.6, pcp-4, pqn-68, F44E2.9, nlf-1, W07A12.4, C44C1.1, srj-9, rpl-36, srd-74,
K04C2.8, best-23, nra-2, T10D4.7, Y51A2A.5, sri-6, ttr-36, obr-3, clec-41, atg-16.2, C35C5.8, perm-2, mrps-33, san-1, F15H10.5, ubxn-3, K05F1.6, aly-2, str-13, unc-53, ZK945.7, F30A10.2, fubl-1, F47B8.13, dao-3,
C14A4.8, T20B5.2, kal-1, tag-4, F09C8.2, acs-5, sax-3, srw-83, C24D10.5, F13B6.1, srd-12, F38A5.6, C45G9.12, jamp-1, Y39A1A.16, meg-4, nhr-120, polk-1, srf-3, C17E4.10, F40E10.5, snb-5, ippk-1, K05G3.1, sams-3,
C25E10.16, cdc-14, Y69A2AR.24, ZK896.4, daf-18, pals-10, F59A1.11, C34F6.12, T28A8.5, Y105E8A.20, dhs-2, gtnt-46, piki-1, C24A11.2, clec-18, tpxl-1, Y48G1BM.6, sru-8, idpp-8, let-60, pqbp-1.1, Y66D12A.21, Y102A11A.3, srx-112, lgc-12,
T21C9.13, F40A3.6, col-14, hizr-1, M02A10.1, F28A10.9, lsd-1, T01H3.5, C49F5.8, srw-90, K10D11.6, Y37D8A.6, F14H8.8, Y38F2AR.6, F53G2.2, D2092.10, sms-1, etfb-1, T19H5.6, C40H5.2, srw-85, srxa-14, B0280.9, ttr-56, T21H8.5,
C47E8.11, str-162, F20D1.3, msp-38, srv-30, T06G6.6, tbc-9, F38E1.6, C17H11.4, ZC204.13, ZK899.5, C23G10.1, rfgp-1, cnnm-3, T21E8.4, ZC196.3, F08F1.4, T24C4.2, F20E11.18, C25D7.9, F17B5.1, srg-44, C09F9.2, sumv-2, srh-111,
pqn-37, srw-32, T12A2.5, srg-69, C35D10.3, rsp-6, srh-213, R06C7.2, ZC196.4, chs-1, F28F5.6, R02E12.4, K02E11.10, F11C1.4, gldc-1, Y37D8A.5, exoc-8, srxa-18, srh-170, hzl-1, srz-82, F13C5.2, dnbp-1, nhr-254, F54C1.6,
dnc-4, lmtr-2, irld-30, sre-2, F33H2.6, scl-6, ints-8, chil-12, str-183, gfi-3, C32D5.4, F44F4.10, T02H6.8, F46F5.1, gsto-2, C04C3.9, F35F10.10, Y113G7B.15, K09E9.3, F52G2.3, srh-292, F40F8.11, C44H9.7, Y47D3A.5, erg-28,
str-97, ndrr-2, npr-19, Y110A2AL.3, comt-5, ilys-5, hmgr-1, his-14, orc-2, T04A8.13, tax-6, ndua-5, F18H3.1, ets-5, ksr-1, D1086.10, mlt-2, prx-14, fbxa-127, Y92H12BL.4, C48B4.6, trpp-12, ZC477.10, D2062.13, K01A2.9,
kxd-1, upb-1, fbxb-37, fil-2, Y49G5A.1, sdha-1, W08G11.3, mltn-8, bpnt-1, cdc-48.2, F07A11.1, F20D6.6, srz-24, sdhd-1, fbxa-51, C14A11.6, C10A4.1, cnnm-5, ZK185.4, wee-1.1, F47B8.18, C18B12.4, clec-131, lip-1, mre-11,
fbxa-71, hlh-8, T02C5.1, tric-1B.2, T09A5.15, K09C6.2, T26H5.11, T19A6.4, Y57E12AR.1, gskl-2, F11E6.8, srx-34, plc-4, iff-2, C26B9.6, F22B5.6, Y105C5B.3, F19B6.3, par-3, H18N23.2, dsl-2, noah-1, tbx-41, B0205.13, F08F8.9,
gpa-1, hsp-4, F15E6.6, riok-3, ZC487.1, F14F3.4, srx-92, C14E2.4, T26C5.4, Y50D7A.10, mdmh-35, nxf-2, F31E9.3, gcy-25, his-9, ZK849.1, nstp-2, noa-1, fbxb-74, fbxa-174, clc-2, swsn-2.2, srh-212, aex-4, fbxa-150,
grl-2, lurp-3, Y65B4A.2, nhr-57, srg-66, M106.7, F01F1.15, rpl-29, Y69A2AR.12, fbxa-141, asah-2, R13A1.7, C05C9.3, miro-1, hut-1, Y116A8A.7, K08D8.2, R52.4, C18E9.8, str-61, pdhk-2, mzt-1, nhx-4, T22B7.8, nuo-4,
R07C12.3, nhr-131, rpb-9, fipr-3, dlc-2, Y45F10C.1, R10E11.9, clec-258, Y46D2A.1, F55B11.3, F54H5.5, gpa-8, pgs-1, F29B9.8, Y61A9LA.1, ttr-25, trpl-4, R02E12.5, mab-31, str-8, lbp-6, K11H12.4, nhr-209, cps-6, folt-3,
grd-14, F59F3.6, dcp-66, F28E10.4, skat-1, acox-1.6, C47F8.5, T18D3.5, F59C6.18, ttr-50, C50H2.7, hrg-10, srh-138, cyp-33C4, rnp-6, vav-1, srd-75, aex-2, pals-29, anmt-3, smg-8, nhr-133, T11F8.1, T24D5.2, ttr-44,
let-391, gtnt-23, sek-3, zfp-3, let-630, cyp-33D1, ZK1307.1, C37C3.1, C05D10.4, ZK1010.6, ace-4, F15B9.6, gtnt-21, spp-3, cdh-4, B0294.1, srx-31, mps-4, Y116A8C.44, EEED8.15, rpl-15, fnci-1, spe-55, npp-1, coq-1,
F07E5.5, mfsd-8.3, F59A6.4, str-144, scl-24, Y92H12BR.2, popl-7, pqn-24, W02D7.9, ufl-1, hrpf-1, lgc-41, Y37H9A.2, F36H9.1, T01E8.1, F54D12.4, Y39G10AR.15, shn-1, fipr-14, baf-1, trx-5, Y106G6G.4, R05D7.7, fbxa-12, rilp-1,
try-13, F47D12.6, fkb-3, F19G12.2, Y71A12B.11, F46F11.8, Y8A9A.2, oaz-1, F56D6.8, srh-47, grl-23, set-11, vdac-1, dmd-8, Y116A8B.4, clec-50, str-103, F21C3.7, F35D2.2, pho-9, mboa-1, T16G1.18, nhr-285, C50E10.1, mps-2,
cdr-6, gnrr-4, Y22D7AL.13, chil-11, oga-1, srxa-12, C14B4.2, apb-3, hmg-20, oac-25, svct-1, ZC239.6, T02G6.7, F15E6.3, srt-59, djr-1.1, C47E12.10, F27D4.6, Y48A6B.8, mam-2, srt-43, R09B5.11, F07B7.2, aspm-1, set-15,
try-3, txt-12, unc-54, viln-1, apd-3, F55B11.4, lhpp-1, nhr-187, ncx-9, max-1, ril-2, hdl-1, K05G3.2, tufm-1, M01G12.7, fbxa-14, C29E4.10, C18D4.6, smrn-1, F35G2.5, zipt-2.4, srx-137, K07A1.6, srx-59, Y39B6A.13,
srh-180, ekl-5, K10C9.7, sms-3, col-174, cnep-1, try-1, bmy-1, tftc-3, mctp-1, Y57A10A.31, tag-77, pipp-4P, Y111B2A.27, ncx-7, oac-9, sre-1, dgk-5, H04D03.4, T26G10.8, flr-1, C46H3.3, znf-474, exos-4.1, H23L24.1,
T25E12.16, dcap-2, rad-54.L2, sedl-1, cdr-4, hex-4, C33A12.4, K01B6.3, K11D12.11, trmt-6, Y43B11AR.3, srh-134, dlc-5, srlf-15, sym-3, K04C1.5, W06A7.4, C02E7.7, K09H11.10, F18G5.6, F14H12.6, clec-96, T15D6.1, T21B10.4, srw-13,
nspb-12, hmg-6, C31G12.1, B0391.14, irld-48, ell-1, spe-39, Y37E11B.5, srbc-30, C24B5.4, ced-8, srh-142, T10B5.8, sri-24, T01H3.3, lgc-23, eri-1, sym-1, C30E1.7, Y56A3A.28, fbxa-43, hsp-16.21, srx-58, ucp-4, Y38C1BA.4,
F19H6.6, set-31, W04A8.4, cal-6, adt-2, fbxa-63, D2007.3, acs-24, col-177, C30B5.2, spp-30, C05D2.8, msp-74, bath-19, C05D11.13, galt-1, srx-108, Y44A6D.5, irg-6, F53A10.2, cebp-2, fbxc-49, nape-2, F21H7.12, acdh-12,
hel-1, srh-271, slc-5A12, gcp-2.3, T04A11.1, tag-65, F13A2.2, ttr-18, sri-21, grd-8, W06G6.9, dys-1, slrp-1, pdk-1, nfm-1, H28G03.2, dos-1, dop-3, vps-24, snf-3, F07E5.12, W09C5.12, C30B5.6, F27C1.11, C11D2.4,
T23E7.2, swt-5, irld-65, pms-2, wwp-1, T09A5.4, ham-2, C49H3.4, C28D4.8, srbc-39, xtr-1, srh-24, sra-3, F28F8.9, B0507.2, maf-1, M05B5.1, enpp-1, ret-1, trpp-11, npr-21, lin-5, W01C8.1, enpl-1, depd-5,
srbc-59, unc-97, ZC84.7, F52H2.1, cyp-33C3, hip-1, F40F12.3, F54D5.7, fbxa-82, sru-11, pqn-90, ugt-5, ZC328.5, chw-1, ndub-8, C27H6.8, nspg-11, fbxc-44, npr-8, icmt-1, srz-13, math-25, taf-7.1, fbxa-114, epi-1,
srg-51, srz-8, flp-26, C26B2.2, F56C3.3, F46B3.9, srt-14, cutl-3, clec-59, sre-39, nhr-203, R08C7.5, ZK1240.3, fbxa-25, srw-108, col-10, B0511.2, skr-17, C13A2.11, pch-2, Y32B12A.4, Y62H9A.11, spe-12, T20B12.5, nlp-64,
irk-3, D1022.9, mrps-34, cpin-1, F35F11.3, F30A10.3, F10E7.6, prp-40, Y106G6D.3, chdh-1, pyk-1, clec-76, nuo-6, srsx-18, gcy-14, srh-57, sel-5, tkr-3, inx-14, K08C7.1, ZC132.2, cdc-7, F26A1.9, phat-6, C54F6.3,
F30H5.3, cuti-1, pqn-29, vps-8, msrp-6, F11D5.6, R09H10.7, str-87, F43D2.3, T02G5.3, irld-12, K05F6.14, K06A1.2, cbp-1, F18C5.5, rpa-4, spd-3, F40F11.3, pals-4, F16D3.6, eif-3.K, spcs-1, D1069.3, Y45F10B.13, myrf-1,
mrps-14, fbxc-28, srz-104, T02H6.10, glo-4, ttr-47, C50E3.5, dkf-1, daf-4, 21ur-11728, Y43F8B.29, T05A10.6, ugt-7, far-4, fbxc-17, sqv-2, cyp-13A8, mrps-11, oat-1, Y32B12C.1, grdn-1, F09G8.10, M57.3, F46A9.1, K10C2.2,
glr-10, str-171, prx-13, attf-3, T06D10.3, fbxa-111, tax-4, rnp-5, srg-24, Y32F6B.1, twk-17, lipl-5, F56A6.5, ints-5, C55A6.11, glr-5, nhr-213, ZK809.9, C16H3.3, sre-51, fbxa-128, W08E12.7, memi-1, fbxb-29, srh-25,
D1022.4, srt-71, F39E9.6, mlt-10, F26C11.4, spc-1, str-67, C36B7.4, srbc-9, srdh-1, C35C5.9, col-97, rpl-5, Y46G5A.18, C18H7.14, aos-1, bgnt-1.2, nssp-15, C18H7.11, F10E7.5, M02F4.2, alh-10, Y79H2A.3, tnt-2, nhr-183,
lem-4, sto-2, ZK1236.1, str-229, F53C3.5, srg-47, srlf-16, C41G6.13, tor-1, C15H7.3, T22C8.6, B0244.7, C26H9A.3, pals-8, prx-11, F13D12.10, ZK632.2, C33D9.13, srxa-2, C36C5.12, bcf-1, R07E5.15, snr-5, attf-4, K08B12.1,
emb-9, puf-7, K09D9.9, W09G3.1, srh-67, ceh-49, cyp-32B1, oac-31, C06A12.3, Y71G12B.28, T02G5.4, col-2, K05F6.12, sdn-1, syf-3, Y75B8A.32, tmem-189, F46F5.14, Y41D4B.17, ets-4, ZC302.3, mrg-1, T19C3.2, srx-93, E02H1.6,
C06E1.7, C04G6.11, C39E6.2, E04F6.6, rpl-27A, fbxb-49, oct-1, C17E7.13, madf-6, clec-51, sru-42, srh-193, dcar-1, eat-20, tni-1, cyn-12, Y57G7A.5, ooc-5, nspd-4, math-43, bgal-1, pgm-1, rips-1, rab-11.1, hhat-1,
trt-1, mics-1, fbxb-62, srw-66, D2007.2, fkb-4, dbt-1, nhr-67, lam-3, T07H3.7, gst-42, eri-9, arx-7, Y46H3A.5, best-14, F17A2.13, cri-1, Y106G6D.1, irld-44, T26H10.2, ZK858.5, ZK632.11, T14A8.2, chin-1, ZC581.3,
uba-5, Y32F6A.5, ZK1010.10, rbm-26, C25F9.12, Y82E9BL.12, C16C8.4, srbc-15, C55C3.1, Y38H8A.1, Y53C12A.10, F46C5.2, cnc-11, nspd-2, C52B9.4, F29D10.3, math-41, ZC239.14, puf-11, C33H5.1, F53F4.11, sop-2, ifas-2, immp-2, F52E1.14,
W10C6.2, ugt-15, sdz-19, cdc-5L, cri-2, srw-55, F56C4.1, Y71F9AL.6, rmif-2, ugt-48, srz-95, ifg-1, W02H5.8, oac-22, C06E1.11, gsy-1, strl-1, hex-3, srr-2, Y62E10A.13, lon-8, nhr-92, K06H6.2, B0310.1, gcy-17,
W09B7.1, T11G6.5, spe-51, nhr-42, hmg-1.2, rpom-1, grwd-1, cyp-37A1, clc-17, str-76, R144.6, C01H6.4, T27A8.5, suex-2, K10D11.4, C50C3.1, F10G2.4, srw-54, ife-3, F13H10.3, old-2, F54D5.2, plpp-1.3, K02E10.7, scm-1,
mab-20, str-93, ugt-54, F56A11.7, C08F8.15, Y57G11C.499, ndub-7, Y39B6A.41, elf-1, haf-2, vps-39, cpg-8, F53C11.1, inx-11, pals-25, W05B2.2, C17C3.2, ZK616.1, C03C11.1, swan-2, odd-1, ckk-1, tsp-18, C54C8.4, Y55D5A.3,
Y48A6C.8, tbc-6, F13B12.1, dsl-3, clec-187, cbp-2, npl-4.2, rpl-10L, F37A4.2, F45F2.11, oac-24, C14A6.7, C50A2.3, cyk-1, mrt-1, srh-98, pqe-1, C16D6.3, C07E3.8, fbxb-85, attf-6, ZK218.3, srw-58, E04F6.10, mksr-2,
toh-1, K03H6.4, F11A5.17, W06G6.2, ccm-2, 21ur-13277, C48B6.2, M60.4, best-4, C08E3.1, ZK666.11, srm-2, gst-33, W08E12.9, F43G6.10, B0507.9, F38B6.2, K10H10.12, Y56A3A.2, F55F3.4, C41G7.8, cfap-20, F53F4.2, lrp-2, srm-1,
acs-20, gtnt-33, str-120, cnc-6, F21F3.7, nhr-157, srt-61, ssp-32, F55D12.2, ins-7, T25D1.2, gfl-1, K01D12.15, efk-1, F32H5.4, hsp-16.2, C10F3.7, srx-135, clec-82, myrf-2, R10D12.6, Y55B1AR.4, rps-15, nhr-247, fbxa-4,
clec-199, T04B2.8, srt-38, rpb-11, srz-10, fbxc-40, prp-3, T20B3.1, pud-2.1, C50F7.5, K02D10.8, smz-2, smex-1, mdt-30, clec-46, T02C1.2, moc-5, ddb-1, Y77E11A.8, F54B11.5, F53F8.5, lgl-1, acbp-3, sra-12, nabp-1,
cye-1, ZK856.16, C17B7.4, Y52B11A.3, nhr-146, srx-50, K08F11.1, sru-35, C04H5.7, F09E10.7, clec-221, F10G8.9, Y75B8A.44, sri-53, C24A11.5, scl-5, T05B9.1, odc-1, str-151, F16G10.13, M106.8, his-66, C02H6.3, Y57A10A.13, clec-112,
C49A9.4, lst-2, spe-42, cnc-8, C28D4.4, F36H9.7, gck-4, Y102E9.3, acdh-4, lips-12, cpg-18, lido-13, C08F11.13, R10D12.1, Y57A10A.24, dop-1, sma-3, cyp-29A4, Y22F5A.11, R09E10.10, K08D8.6, F14B6.4, col-35, nas-36, ZK643.5,
ZC412.4, lgc-16, cest-33, W03F11.5, clec-111, F38E9.1, msh-4, cyp-44A1, cft-1, ist-1, slc-25A37, abhd-11.1, lnp-1, T03F7.7, Y43D4A.4, dlk-1, C44C10.15, Y50D4A.3, F23H11.7, T21D12.12, F54D12.1, C16C8.20, pals-24, cyp-35A3, R05F9.9,
Y38F1A.4, srx-47, rif-1.2, srh-236, W09G12.9, str-81, unc-120, hecd-1, C09F12.3, ints-11, rpap-2, pugs-4, col-125, clec-8, aqp-6, neto-1, T07H6.4, aip-1, mbug-1, T10G3.4, H35B03.1, C31B8.12, F41E6.1, C18D11.6, lotr-1,
ZC101.1, fbxa-149, asp-4, rabr-2, nspg-3, D1086.6, T05C1.3, ptrg-1, clec-104, F54D11.3, K07A1.1, ttbk-8.1, F36A2.14, kin-6, syg-2, cyn-4, C08H9.16, ucr-11, tbc-8, nol-10, vhl-1, dct-10, F44A2.5, picc-1, Y46G5A.14,
nspb-5, R11H6.5, T26C5.3, R09A8.9, K10C8.4, lin-45, C27D8.3, ceh-79, fbxc-34, twk-7, sri-69, F09F9.3, fbxc-39, mdt-10, F16F9.4, C50D2.1, T21G5.1, Y48G8AR.2, F15H10.8, nhr-199, C10A4.13, Y38F1A.2, sru-20, metl-6, F15H10.10,
exos-8, clec-28, Y39H10A.5, F22E5.12, zmp-3, samt-1, C47A10.16, Y116F11A.3, Y54E10A.10, oac-45, fbxa-116, D1086.12, Y38F2AL.12, dlc-6, F16G10.10, Y49E10.10, gpa-9, abu-8, W03C9.2, C24A8.6, dve-1, glp-1, wdr-5.2, adr-2, rps-4,
C12D5.4, str-205, ddo-3, scav-2, C07F11.2, W06D4.3, glo-3, Y106G6H.8, sru-40, T05E12.9, abhd-3.2, wrn-1, F55B12.2, Y54E2A.5, E02A10.5, T08G3.11, ZK1058.3, chca-1, Y7A5A.20, spt-4, cap-1, aman-1, Y44A6D.1, C33B4.4, ipp-5,
F49E11.2, Y17G7B.3, ZC449.2, R11H6.2, T06F4.1, Y17G7B.12, cwp-4, Y51H4A.23, B0041.1, mlt-4, dmsr-10, ZK688.11, ahsa-1, C26F1.1, cyn-3, H31G24.3, Y39A3A.3, timm-17B.2, Y73C8B.2, Y55F3AR.2, glrx-3, ech-1.1, F35C11.3, col-165, Y19D10A.10,
Y72A10A.1, srh-77, C38D4.7, C02B10.6, Y53F4B.62, F28E10.1, ncl-1, wip-1, spi-1, C02E7.6, K07A12.8, clec-56, glb-15, ZK666.12, F52C6.14, R12E2.11, rab-5, srg-3, sma-4, srh-78, srx-117, R01E6.2, Y113G7A.12, srw-2, unc-41,
cdc-26, col-164, ZK262.20, atg-4.2, flr-4, K09C8.9, nspb-10, spp-6, mbk-2, kap-1, pqn-54, grif-1, C03F11.2, B0284.3, lgc-34, ttm-1, spe-58, slcr-46.3, mcu-1, B0302.5, Y38H6C.15, Y50E8A.10, cyp-25A3, nlp-43, W04C9.6,
col-122, T05A7.1, lmd-5, nstp-8, F49C5.9, F31F6.2, Y54E5A.8, B0393.8, F26G1.1, bus-4, Y56A3A.16, spe-6, basl-1, ppk-1, gmeb-3, F17E9.4, lpd-3, nep-10, nuaf-7, srh-169, H03E18.1, lgc-21, M176.11, Y71F9AL.8, F45E6.1,
spp-1, EGAP9.3, F10D11.5, D2063.1, sru-22, srsx-13, Y116A8C.465, ZK1055.3, F31E3.12, rpms-1, gtnt-47, F29C12.6, ZC262.1, ZK938.10, ndub-5, cepr-104.3, srd-31, W04A8.3, Y53F4B.11, ugt-35, R193.1, nhr-286, F15B9.11, Y17G7B.17, fkh-7,
gst-12, Y105C5A.1285, B0495.9, Y67H2A.10, F59A7.11, srx-35, nhr-39, F57C2.5, ttm-2, H01G02.3, H12I13.1, spi-4, mip-2, VC27A7L.1, frm-4, dpr-1, srt-12, nhr-89, Y87G2A.16, dop-5, F16G10.6, trmt-10C.2, bre-5, fbxa-26, sre-29,
F46B6.13, srlf-30, T21C9.6, Y48G9A.9, Y75B8A.10, paml-1, dhrs-4, aex-5, sel-9, T07D10.1, Y6E2A.7, rab-1, figo-1, K08F4.12, F55H12.4, gex-4, C26D10.3, Y38H8A.4, acs-15, Y48G1A.2, rbm-17, par-5, Y37D8A.16, srv-22, C16D9.5,
T06E8.2, dnj-2, sru-9, rpl-11.2, dhs-28, ZC581.7, clc-23, ceh-28, mog-3, nol-6, pitr-3, dmsr-11, nlp-27, ZK849.6, T05H10.4, snfc-5, C54D1.7, deg-3, srx-60, btb-14, paqr-3, aars-1, ifc-2, ttr-7, gna-1,
F49C12.7, fbxc-2, zmp-6, nas-8, cyp-33C12, srbc-22, ZC250.4, swp-1, ZK524.4, Y82E9BL.6, srw-19, eif-2Bdelta, F28F8.7, clec-260, Y17G9A.4, ZC21.8, acr-23, gtnt-16, C53B7.6, C08E8.9, Y47D7A.13, Y59E9AR.9, F28G4.3, Y71A12B.12, Y94H6A.10,
zeel-1, klf-3, ipla-3, C01A2.4, Y46G5A.38, F32D1.3, gem-1, E02C12.8, F41G4.7, C54A12.3, col-87, agns-1, nhr-85, eaf-1, arl-3, F02E9.5, dlc-4, egg-5, fbxa-53, C02F4.5, rnp-4, rpb-8, W02D7.12, nhr-137, gly-14,
mdt-28, best-20, smf-3, ddx-23, Y71F9AL.12, zgpa-1, fut-3, C30F12.2, npp-20, pigc-1, T10G3.1, efl-3, srbc-33, nhr-98, gei-17, ZK185.3, mec-10, B0563.10, srx-122, clic-1, C34E11.7, sri-74, hpo-28, sss-2, K01A2.12,
C01F6.14, C55A1.6, F56A4.4, T23F2.4, B0507.15, F21F3.2, C15F1.5, R12E2.8, ile-2, E01A2.8, K09H9.1, pigt-1, Y50D4A.4, W09D6.4, Y49F6C.7, nssp-64, aat-8, C36C5.15, ppw-1, C01G6.9, C33G8.2, C09E7.7, aptf-1, R13H4.2, srw-12,
gst-1, T24A6.7, imb-2, mut-14, C01H6.8, ifa-3, npr-24, ZC449.7, rhgf-1, K08C9.2, T08E11.1, sdz-24, daf-36, C01G10.5, fbxb-92, dmsr-8, sptf-1, sel-7, C04G2.10, srt-36, K08D8.12, sra-18, Y55F3AM.13, cpb-3, srh-219,
F36A2.2, npp-3, tps-2, F11G11.4, tpk-1, sars-1, C35D10.5, F02E9.7, Y73F8A.36, F18G5.1, F36F12.7, C54C8.3, Y57G11C.20, tmem-231, srh-22, Y62H9A.2, F54D5.5, fbxb-81, F26F4.8, efhc-1, C18H2.4, nlp-55, slc-17.5, Y41G9A.6, sri-18,
msp-10, srh-274, mthf-1, Y62E10A.3, F52D2.7, F47B3.1, jmjd-3.3, gla-3, irld-31, clec-109, gbb-2, E03G2.1, clec-106, dhs-22, F01D5.3, C49A9.3, C39H7.4, srb-18, F02E9.1, cpg-9, exc-5, Y22D7AL.11, egrh-2, thoc-1, F13G3.7,
crn-1, R01H2.1, C53A5.9, K06A5.3, F28F5.4, rad-50, Y40H4A.2, F53F10.8, hsp-110, F07C6.3, F39E9.7, M03B6.3, nhr-182, ZK892.3, dmsr-14, B0507.8, ufc-1, Y71G12B.23, nasp-2, snrp-200, pbs-7, F09C6.15, ZK1055.2, arch-1, edc-3,
C29F5.8, C33D9.8, pals-2, lact-6, ZK829.9, srbc-12, grl-17, ile-1, F55G11.10, F54D1.1, T01D3.6, Y65B4BL.7, npp-9, M01B2.13, T23G7.3, elpc-2, tspo-1, C54D10.10, mrpl-36, C56C10.11, W03G1.5, kynu-1, sptl-1, C01G5.3, spin-1,
kbp-5, C03G6.17, C52E2.4, F19G12.1, F01D5.10, F35H8.4, C04A11.2, T11B7.1, nduf-11, F26E4.3, sru-28, moa-2, C42C1.9, str-225, tipn-1, smc-6, clec-140, srlf-31, flp-18, fard-1, blos-8, cpb-1, Y60A9A.1, rpl-12, nlp-82,
H06H21.36, npax-4, C01B10.3, Y53G8AM.6, gls-1, rps-5, srw-107, fbxb-50, sri-12, cyp-29A2, C34G6.3, F45H10.5, sru-23, txt-8, C49G7.10, hrpa-1, clec-159, ekl-1, octr-1, pigl-1, H03G16.6, T05A12.3, T25G12.2, mrps-24, cyp-13A7,
catp-6, C49F5.6, clec-179, sucg-1, srxa-8, Y59E9AL.4, C13C4.6, M60.6, T05H4.15, sss-1, T28C12.1, ZC262.4, scl-3, C46C2.2, str-66, col-121, F59A6.11, F29A7.6, Y55F3C.9, F56D5.3, T28B4.2, srxa-6, F36H9.4, osm-6, F43C11.8,
C50F7.9, C24H12.7, M176.10, Y43F8B.20, C55A6.10, C06C3.3, F21D5.9, ztf-3, mrpl-13, nssp-45, C39B10.3, C05D9.3, Y51H7C.7, srdf-2.2, F19B2.6, usp-50, rpl-14, B0462.5, clec-249, math-2, C17G10.1, ZC581.10, pgl-3, ZK1225.2, srz-32,
ZC477.4, phat-1, M01F1.8, gba-3, T16G1.6, mrpl-24, stam-1, F35H8.1, F47B8.10, scav-4, Y116F11A.6, T25B2.1, srw-63, pud-3, ptr-20, zfyv-19, dyf-4, nhr-83, F54E2.2, C33G3.5, ttll-11, ugt-10, rpl-23A.2, C17A2.3, srh-75,
sorb-1, fbxb-64, fbxb-96, clec-12, pag-3, Y43B11AL.1, K06A9.3, C42D8.1, Y116A8C.23, rotr-1, math-4, malt-1, F15E6.4, csn-3, srz-18, zipt-9, fpn-1.3, math-49, srg-28, Y58A7A.1, Y73B3A.18, D1053.4, T19H5.7, odr-7, W02H5.5,
str-222, scl-1, clec-90, ostf-4, Y43D4A.3, F22H10.2, meg-1, M04C7.3, srx-17, C45B11.9, set-14, gcy-3, Y73B6BL.288, ZK867.2, rft-2, C04E6.8, C09E7.4, Y116A8B.1, C10G11.1, F49C12.4, T25B9.8, srbc-16, F45D11.14, R04B5.6, snf-11,
gly-6, C45B2.8, M151.1, srw-20, mlp-1, K04C2.5, srt-11, Y69A2AR.18, srab-2, tofu-4, math-24, cdh-5, nhr-178, srx-53, ZC404.16, B0302.2, nhr-184, Y54G11A.7, F59F5.3, asp-6, srz-74, mans-3, Y40C5A.4, T19C3.3, H12D21.11,
srr-1, fbxa-66, R09A8.5, cht-6, baz-2, ptps-1, acs-4, T01G5.8, arrd-13, dmsr-9, srt-3, ZK1127.4, Y57E12B.4, cng-1, C33F10.11, fbxb-13, F07E5.4, T21G5.2, C34H4.1, T10E9.4, Y57G11C.21, gadr-1, kin-9, C01G10.17, ubc-7,
npp-7, 21ur-15364, F49E2.2, irld-43, gcy-18, F08G2.4, mrps-6, dmd-4, Y69A2AR.25, srd-54, lrpr-1, col-84, srz-25, W05F2.3, C27A2.7, ttc-36, pbs-5, cyp-14A4, abu-9, clec-103, rpb-7, Y43F4B.10, F13A7.7, F25B3.2, elpc-4,
ZC513.2, cnd-1, F53B1.9, phyh-1, C17B7.12, F01E11.3, F13B12.3, eipr-1, R05A10.7, F25E2.3, fpn-1.1, ZK1236.9, sru-2, pals-39, knl-2, obr-4, str-68, syx-5, ant-1.4, C17H12.5, hsp-12.6, pap-2, acbp-4, T22F3.12, C44B7.11,
clh-6, wdr-4, F23F1.10, sulp-6, F13H8.12, ceh-60, zim-3, F42D1.4, ttr-37, ZC373.3, qui-1, mboa-2, srxa-1, ceh-30, F43B10.1, F52B10.3, T16H12.9, K11G9.5, sftd-3, F08D12.3, E03H12.5, eif-2Bepsilon, nhr-169, F15H10.9, tra-4,
sago-2, F09C11.1, Y54G2A.72, seld-1, mml-1, C14F11.7, D1054.5, F31E8.5, thk-1, C04E6.5, cyp-14A5, ZK218.1, K10F12.7, sri-20, nlt-1, F10G7.5, srh-30, fbxa-77, F56F11.1, srh-301, F52H2.5, srh-63, C40A11.6, F10E9.5, F46F5.11,
Y43D4A.2, CD4.5, F11A6.15, scl-25, F40C5.2, rpl-32, ador-1, B0273.115, mks-6, C34F6.1, srx-111, mtrf-1L, F28C10.4, idpp-7, H39E23.2, F18A12.2, F55E10.4, Y37H2A.12, K04C2.2, R03H10.6, K11H12.10, C25F9.11, Y36E3A.2, M01F1.4, ech-5,
ugt-8, ran-4, mif-4, ncap-1, rpb-4, T26E4.2, gpch-1, acs-21, timm-17B.1, fbxa-156, D1037.1, unc-130, E02C12.6, prmt-7, F54D5.9, egl-45, K04F10.2, sir-2.1, ttr-10, C52A11.3, T24C2.3, sod-2, clec-49, Y23H5B.12, fum-1,
mif-2, oac-4, F49A5.10, F46H5.2, Y113G7C.1, scl-10, cysl-2, garr-1, dhgd-1, C16D9.6, ntl-3, C47E12.13, fbf-2, lpl-1, F35D2.3, C56E6.7, exos-9, ZK484.6, T21E3.2, C16B8.3, C05D12.5, F59A1.16, srz-43, F36H12.13, F15G9.6,
rgs-6, srt-37, tag-335, T16G1.9, nspg-10, R02D5.8, drsh-1, M6.11, D2023.6, gst-41, gbas-1, clec-63, C39D10.5, str-245, cdd-2, ngp-1, F58E2.4, H06H21.11, arp-6, rsp-2, srh-42, F07H5.10, egl-36, cdh-9, pik-1,
T06E4.5, T08B2.3, Y116A8C.1, C06E1.9, srh-195, Y37H2A.14, C54G4.9, dus-2, sulp-8, smg-1, clc-28, T24D5.5, ZK484.3, pvf-1, vmo-1, sipa-1, F55A4.3, irld-21, Y110A2AM.1, B0244.6, ZC317.2, ZC449.1, F46H6.5, C25A8.5, D2030.11,
C54D10.5, math-14, mrps-28, sra-4, W05H9.4, Y67H2A.7, C06A6.4, cwn-2, rei-1, pas-1, Y57G11C.1131, srx-125, wdfy-3, T21C9.11, acox-1.2, W06A11.1, C53D6.5, nlp-26, ccnk-1, C43D7.4, tceb-3, ZK105.3, gtf-2A2, F08F8.10, F47F6.4,
ccf-1, nhr-217, K04D7.6, frl-1, apm-3, C27F2.9, C08G9.2, oig-5, T15D6.5, W03D8.2, T24F1.7, sdz-30, ZK896.1, nep-22, gst-17, fat-7, ZK1098.12, zip-5, R01E6.7, Y69A2AR.32, ugt-18, Y58A7A.5, pash-1, lrpc-1, W02H3.1,
pnp-1, pacl-1, lex-1, cks-1, nlp-57, Y82E9BR.8, nlr-1, clc-25, ugt-21, mltn-2, cpna-5, ZK512.8, agef-1, abu-4, ipgm-1, F42F12.11, F36H12.4, F48C1.9, Y47C4A.1, F41G3.3, zig-2, F14D7.14, K09A9.6, C23H5.8, T25D10.1,
F01D5.7, henn-1, cho-1, let-418, glb-26, T28F2.1, srh-97, F13A2.1, F58E6.13, vars-1, col-20, Y43E12A.2, F21H7.2, F02A9.1, set-25, phg-1, nssp-55, jmjd-1.2, gtnt-32, srsx-29, srh-200, cyp-33C9, F55C9.5, nspe-2, W01D2.6,
EEED8.3, clec-243, btbz-2, F26F12.8, srw-112, his-13, W09C2.10, trmt-10C.1, R160.4, F56C11.5, somi-1, srsx-37, fars-2, fbxa-170, dnj-28, srp-7, F09A5.3, B0365.9, F58E6.6, T25G12.11, brc-1, F47G3.3, tmem-138, F55C9.14, R04A9.9,
Y116A8A.4, nhr-1, wago-5, ceh-93, dop-4, ZC196.1, ZC190.4, B0222.1, kdin-1, T12B5.14, F49F1.7, F56D6.13, C17D12.5, ZC443.3, trpp-10, abcx-1, crtc-1, sms-2, F15G9.3, hil-7, F25E5.2, mlcd-1, ZK265.7, F59D12.5, rpt-1,
srx-110, M79.2, ran-5, eak-4, B0205.9, spp-29, txt-4, zip-12, chmp-7, R09F10.8, ZC204.14, R160.6, K01G5.10, R11E3.1, F15H10.7, Y57G11C.51, lab-1, rlbp-1, Y49F6C.2, F36H2.5, rpl-39, E04F6.15, F42A6.6, ift-20, odd-2,
rpm-1, fitm-2, brf-1, Y119C1B.3, C10C6.7, tbx-9, F43C11.5, mrpl-16, ubxn-1, F42A10.9, B0218.5, tmem-107, fbxc-43, lrp-1, K08C9.10, B0303.7, nhr-253, srbc-2, set-24, irld-2, srlf-36, srj-32, snx-3, Y7A5A.8, Y44A6D.3,
smex-2, pqn-10, CD4.11, eas-1, ugt-66, cest-1.2, F10E7.3, ccch-5, C17H12.11, T10B9.14, K08F4.3, T16D1.1, asd-1, poml-2, toca-2, Y41C4A.21, F38B7.2, B0035.15, rgs-11, vha-5, sdz-21, Y73B3A.16, C07E3.4, M02B7.7, fbxa-202,
uggt-1, C28D4.5, hsp-25, glb-22, col-119, fbxb-18, T26C5.2, lpd-2, uroc-1, ins-26, F19C7.5, C46F11.4, F56H1.10, Y97E10AR.8, K04F10.1, lgc-30, nlp-45, acs-25, F18E3.10, vrk-1, srab-7, rde-2, fbxa-138, F42A6.5, gcy-8,
nstp-6, his-67, dnj-10, cog-1, srh-183, twk-26, nhr-268, nsy-4, T22C8.3, zip-6, ZK945.8, fbxb-117, vglu-3, arx-6, bus-12, Y38C1AA.7, F54D12.9, orai-1, nas-23, F54A3.6, ceh-31, taf-11.3, acy-1, C35B1.4, phka-1,
uri-1, K04C2.7, F14D7.2, kdp-1, D1081.11, F25B4.7, ZK930.4, srlf-29, B0524.4, C55A1.4, fut-2, snr-6, riok-2, F42C5.9, parg-2, dph-5, gtnt-30, C39D10.9, W02C12.2, pkal-1, F47B8.4, R05A10.4, nhr-69, srt-27, F21E9.6
